Organism: Saccharomyces cerevisiae S288C
Source: Gene Ontology annotations
Aspect: biological process
Evidence codes: IBA biological aspect of ancestor; IDA direct assay; IEA electronic annotation; IMP mutant phenotype

Genes annotated directly (1):
- FDC1 (putative phenylacrylic acid decarboxylase FDC1): involved in, IDA PMID:25862228; IMP PMID:25862228; IBA; IEA

GO term: ferulate metabolic process
The chemical reactions and pathways involving ferulate, (2E)-3-(4-hydroxy-3-methoxyphenyl)prop-2-enoate.
Identifier: GO:0033494
Synonyms: ferulate metabolism
Parent terms: is a phenol-containing compound metabolic process; is a monocarboxylic acid metabolic process; is a olefinic compound metabolic process
Child terms with annotated genes: ferulate catabolic process (1)
